ZNF516 (zinc finger protein 516)
Homo sapiens, ChEA3, ARCHS4 co-expression library

Content: the 300 genes whose expression follows the factor's most closely across public RNA-seq samples

Co-expressed genes (300):
SRRM4, DIO3, ZNF784, AFF2, NRG4, TRAPPC12, SIX2, BAZ2B, ASPNAT, WSB2, CASP10, PIN1P1, TSLIG3B, IGFL4, TRIM24, RGS17, BCRP3, RTN3P1, VPS39, BPTF, TUBE1, HEXD, MPND, DDX10P2, AKAP9,
DMAP1, FRMD4A, TPSG1, CBFA2T3, OPA3, GFRAL, PTPN3, MEX3A, RPS24P18, LRRC37B, TRPV3, RPS23P5, LHX2, POU3F4, ZNF74, MDS2, HMGB1P28, DUS4L, SUZ12P1, CCNJL, WASH2P, ZDHHC21, ZNF467, CCAR1, PBX3,
CCL15, SPHAR, WTAPP1, APBA2, EPHA7, TCF20, SORBS2, UCHL1, BCHE, ARHGEF9, PSMA6P2, ELFN1, ZSWIM4, CENPVL1, NPIPA3, DISP3, RERE, EN1, HMGN1P15, FBRSL1, MIDN, RPS3AP24, ARHGEF40, ELAVL3, ACD,
ZNF689, PLXNC1, NAIP, MXD1, MNDA, YBX1P10, HMGB1P9, GLT1D1, TRIM44, ZNF674, TLR8, ADGRE3, RASGRP4, TNFRSF10C, MYO1F, COX7B2, TMEM50A, NCF2, FPR2, LEMD2, ATG4B, TMEM59L, SLC26A8, ZNF521, NF1,
MAP1B, RASSF2, HOMER3, CEP83, NFAM1, CXCR2, KIF1B, C5AR1, SIRPB2, VNN2, PTPRN2, TNRC6C, LILRA6, DGKQ, IL17RA, RB1CC1, SPI1, ARAP3, GSG1, MMP23B, MACF1, CEACAM3, MGRN1, H3-3A, CFP,
HCK, TMEM170B, YY1, LENG9, LILRB3, FAM110B, GRIK1, ODF2L, RBM5, ATG16L2, ARRB2, TLE3, SYT13, SIRPB1, FAM157A, ADAM20P3, TRIP4, CR1, DENND3, P2RY13, ARAP1, MCF2L2, CLEC7A, CXCR1, EFCAB5,
TLR4, ZDHHC18, LRRK2, TMEM231, CTSL3P, LRRC25, BCL7A, CSF3R, POLR1D, ADGRG3, MSL1, SSH2, FCGR3B, MATCAP1, MEFV, RREB1, CYP4F3, IGF2R, IL6R, TRIM64EP, FFAR2, SECISBP2L, PSMG4, NHSL2, SMIM8,
OR8D1, ZC3H13, IGLON5, LILRA2, CTSS, EP300, SDR39U1, SALL4P5, ODAD1, CCDC30, FGR, PTAFR, CPSF3, GCA, PHF21A, FRAT1, SIGLEC5, BBS4, OR6C4, MMP25, LILRB2, CRAMP1, SLC43A2, TP53INP2, FPR1,
SH3BP2, CYTH4, CHORDC2P, MEGF9, ARHGAP21, TMEM154, DYSF, SCNN1D, PBX2, FMNL1, VSTM1, GMIP, PROK2, LILRA1, NADK, CICP12, FCN1, SLC6A6, LRRC43, NUCKS1P1, TPM4P1, NLRC4, PLCB2, MPEG1, HRH2,
CREBBP, NHS, EBF3, ANO8, NCF4, VWA2, SORL1, HACD2, ITGAX, EPHB2, ABTB1, TTC3, DMXL2, PA2G4, TGM6, TBC1D5, OSCAR, ALOX5, PHB1, WAS, PURG, PRR12, PHC2, ANKRD13D, ANKRD17,
NCF1B, RPS15AP38, ARHGAP27, GTF2IRD2, XPO6, ANKIB1, MYO9B, CICP27, PLPPR2, NCF1, ADGRE2, FGL2, PLPPR3, TMEM91, CASTOR3P, ZNF608, NLRP12, BCL2L2-PABPN1, LTC4S, HES4, NBEAL2, WDFY3, CPXM2, CROCCP3, SEMA4A,
HK3, TMEM221, CACNA1H, DOK3, CNTFR, ADAM8, GTF2IP1, PRAM1, KMT5C, RAD52, JAML, UNCX, ITGB2, MAP4K2, LMO1, NSG2, TLR1, NCF1C, LPAR2, PILRA, ALKBH4, PCDH19, BTF3, APOBEC3A, PLBD1
